Organism: Homo sapiens
Source: miEAA, HMDD precursor

microRNAs (3):
hsa-mir-182, hsa-mir-183, hsa-mir-96

microRNA set: Light-Induced Retinal Injury
